GO term: adenine biosynthetic process
Species: Xenopus tropicalis
Database: Gene Ontology annotations
Description: The chemical reactions and pathways resulting in the formation of adenine, 6-aminopurine, one of the five main bases found in nucleic acids and a component of numerous important derivatives of its corresponding ribonucleoside, adenosine.
Identifier: GO:0046084
Synonyms: adenine anabolism; adenine biosynthesis; adenine formation; adenine synthesis
Parent terms: is a purine nucleobase biosynthetic process; is a adenine metabolic process
Child terms with annotated genes: adenine salvage (1)
Aspect: biological process
Evidence codes: IBA biological aspect of ancestor

Genes annotated directly (2):
- gart (phosphoribosylglycinamide formyltransferase, phosphoribosylglycinamide synthetase, phosphoribosylaminoimidazole synthetase): involved in, IBA
- LOC100485140 (trifunctional purine biosynthetic protein adenosine-3): involved in, IBA

Further genes annotated to more specific terms (1):
- aprt (adenine phosphoribosyltransferase)
